Gene set: TG(18:1(11Z)/18:1(11Z)/20:2n6)
Species: Homo sapiens
Database: Harmonizome dataset HMDB Metabolites of Enzymes
Link: http://www.hmdb.ca/metabolites/HMDB49269
Set type: metabolite
Association: protein-metabolite associations by manual literature curation
Measurement: association by literature curation

Genes (34):
APOA1, APOA4, APOA5, APOB, APOC3, APOE, CD36, CEL, CES1, CETP, CPT1A, CPT1B, CPT2, DGAT1, DGAT2, LIPA, LIPC, LIPE, LIPF, LIPG, LPL, MGLL, MOGAT1, MOGAT2, MOGAT3,
MTTP, P4HB, PLB1, PNLIP, PNLIPRP1, PNLIPRP2, PNPLA3, PNPLA4, SLC27A1
